Organism: Homo sapiens
Source: Enrichr library Reactome 2022
Set type: genes taking part in a curated pathway
Resource: https://reactome.org/download-data

Genes (39):
ARC, ASCL1, CDK5, CDK5R1, CDK5R2, CHD4, CREB1, DNM2, EGR1, EGR2, EGR3, EGR4, EP300, F3, FOS, FOSB, FOSL1, GDNF, ID1, ID2, ID3, ID4, JUND, KCNH8, LYL1,
MEF2D, NAB1, NAB2, REST, RNASEH2A, RRAD, SGK1, SH3GL3, SRF, TCF12, TF, TPH1, TRIB1, VGF

Gene list: NGF-stimulated Transcription R-HSA-9031628
